# Cerebral Vasospasm

Organism: Homo sapiens
Source: Enrichr library DisGeNET
Set type: genes associated with a disease
Resource: https://www.disgenet.org

Genes (19):
ACSM3 APOE CALCA CSF2 EFEMP2 HMOX1 LAMC2 MAPK14 MMP9 NOS3 OR10A4 PLAT S100A1 S100A12 S100A4 S100A6 S100B TIMP1 TIMP3
